microRNA set: Bbs2
Species: Mus musculus
Database: miEAA, miRTarBase mature

microRNAs (1):
- mmu-miR-362-5p
